gene conversion of immunoglobulin genes
Gallus gallus, Gene Ontology annotations

The somatic process in which immunoglobulin genes are diversified through the mechanism of gene conversion.

Identifier: GO:0002206
Synonyms: gene conversion of antibody genes
Parent terms: is a somatic diversification of immune receptors via gene conversion; is a somatic diversification of immunoglobulins; is a gene conversion
Aspect: biological process
Evidence codes: IMP mutant phenotype

Genes annotated directly (1):
- REV1 (REV1, DNA directed polymerase): involved in, IMP PMID:15988022

Shown not to apply (2):
- MSH6 (mutS homolog 6): involved in, IMP PMID:23314153
- PMS2 (PMS1 homolog 2, mismatch repair system component): involved in, IMP PMID:23314153
